# positive regulation of L-arginine import across plasma membrane

Organism: Mus musculus
Source: Gene Ontology annotations
Aspect: biological process
Evidence codes: ISO sequence orthology

Any process that activates or increases the frequency, rate or extent of L-arginine import across plasma membrane.

Genes annotated directly (1):
- Agt (angiotensinogen): involved in, ISO

Identifier: GO:1905589
Synonyms: activation of L-arginine uptake; positive regulation of L-arginine import into cell; positive regulation of L-arginine uptake; up regulation of L-arginine import; up regulation of L-arginine uptake; up-regulation of L-arginine import
Parent terms: is a positive regulation of organic acid transport; is a positive regulation of transmembrane transport; is a positive regulation of amino acid transport; is a regulation of L-arginine import across plasma membrane
Regulates: positively regulates L-arginine import across plasma membrane
